# phosphatidylcholine acyl-chain remodeling

Organism: Mus musculus
Source: Gene Ontology annotations
Aspect: biological process
Evidence codes: IBA biological aspect of ancestor; IDA direct assay; IEA electronic annotation; IMP mutant phenotype; ISO sequence orthology; ISS sequence or structural similarity

Remodeling the acyl chains of phosphatidylcholine, through sequential deacylation and re-acylation reactions, to generate phosphatidylcholine containing different types of fatty acid acyl chains.

Genes annotated directly (12):
- Dbi (diazepam binding inhibitor): involved in, ISO
- Lpcat1 (lysophosphatidylcholine acyltransferase 1): involved in, IEA; ISO
- Lpcat2 (lysophosphatidylcholine acyltransferase 2): involved in, IEA; ISO
- Lpcat3 (lysophosphatidylcholine acyltransferase 3): involved in, IMP PMID:18287005; IMP PMID:24206663; IMP PMID:25806685; IMP PMID:25898003; 4 more
- Lpcat4 (lysophosphatidylcholine acyltransferase 4): involved in, IDA PMID:18156367; IDA PMID:41740885; IEA; ISO
- Mboat2 (membrane bound O-acyltransferase domain containing 2): involved in, IMP PMID:18287005; ISS; IBA; IEA; 1 more
- Mboat7 (membrane bound O-acyltransferase domain containing 7): involved in, ISS; IEA; ISO
- Nr1h2 (nuclear receptor subfamily 1, group H, member 2): involved in, IMP PMID:24206663; IEA
- Nr1h3 (nuclear receptor subfamily 1, group H, member 3): involved in, IMP PMID:24206663; IEA
- Pla2g2f (phospholipase A2, group IIF): involved in, ISS; IEA; ISO
- Pla2g4a (phospholipase A2, group IVA (cytosolic, calcium-dependent)): involved in, IEA; ISO
- Pla2g4c (phospholipase A2, group IVC (cytosolic, calcium-independent)): involved in, ISS; IEA; ISO

Identifier: GO:0036151
Synonyms: phosphatidylcholine acyl-chain remodelling
Parent terms: is a phosphatidylcholine metabolic process
